Relations of Homo sapiens CHRND in curated interaction databases, through Pathway Commons

CHRND interacts with ABCA3 (IntAct/BioGRID) [PMID 28514442, 33961781]; ABCC10 (IntAct/BioGRID) [PMID 28514442, 33961781]; ALG9 (IntAct/BioGRID) [PMID 28514442, 33961781]; APOL2 (IntAct/BioGRID) [PMID 28514442, 33961781]; ATF6B (IntAct/BioGRID) [PMID 28514442]; ATG9A (IntAct/BioGRID) [PMID 28514442, 33961781]; BNIP1 (IntAct/BioGRID) [PMID 28514442, 33961781]; BTN2A2 (IntAct/BioGRID) [PMID 28514442, 33961781]; C1orf43 (IntAct/BioGRID) [PMID 28514442, 33961781]; CCPG1 (IntAct/BioGRID) [PMID 28514442]; CHRNA1 (BioGRID/HPRD) [PMID 7695910, 8910344]; CHRNA5 (BioGRID) [PMID 33961781]; CHUK (BIND) [PMID 15994554]; CISD2 (IntAct/BioGRID) [PMID 28514442, 33961781]; CLCN3 (BioGRID) [PMID 33961781]; CNNM1 (IntAct/BioGRID) [PMID 28514442, 33961781]; CTNNB1 (BIND) [PMID 15735746]; DHRS7 (IntAct/BioGRID) [PMID 28514442, 33961781]; DNAJC18 (IntAct/BioGRID) [PMID 28514442, 33961781]; DPY19L4 (IntAct/BioGRID) [PMID 28514442, 33961781]; EDA (IntAct/BioGRID) [PMID 28514442]; EIF2AK3 (IntAct/BioGRID) [PMID 28514442, 33961781]; ENTREP3 (IntAct/BioGRID) [PMID 28514442, 33961781]; EPHX1 (BioGRID) [PMID 33961781]; ERGIC2 (IntAct/BioGRID) [PMID 28514442, 33961781].
CHRND interacts with ERGIC3 (IntAct/BioGRID) [PMID 28514442]; EXTL3 (IntAct/BioGRID) [PMID 28514442]; FAM8A1 (IntAct/BioGRID) [PMID 28514442, 33961781]; GPRC5B (IntAct/BioGRID) [PMID 28514442, 33961781]; GPX8 (BioGRID) [PMID 33961781]; GRB2 (HPRD) [PMID 9668219]; HMGCR (BioGRID) [PMID 33961781]; JTB (BIND) [PMID 15070733, 15735746]; KIAA2013 (IntAct/BioGRID) [PMID 28514442, 33961781]; LCLAT1 (IntAct/BioGRID) [PMID 28514442]; MFAP3 (IntAct/BioGRID) [PMID 28514442, 33961781]; OCA2 (IntAct/BioGRID) [PMID 28514442, 33961781]; PDZD8 (IntAct/BioGRID) [PMID 28514442, 33961781]; PKD2 (IntAct/BioGRID) [PMID 28514442, 33961781]; PLPPR3 (IntAct/BioGRID) [PMID 28514442, 33961781]; PNPLA6 (BioGRID) [PMID 33961781]; POMT2 (IntAct/BioGRID) [PMID 28514442, 33961781]; PRXL2A (IntAct/BioGRID) [PMID 28514442, 33961781]; RETSAT (BioGRID) [PMID 33961781]; RNF5 (BioGRID) [PMID 33961781]; SCNN1A (BioGRID) [PMID 33961781]; SEC11C (IntAct/BioGRID) [PMID 28514442, 33961781]; SGCB (IntAct/BioGRID) [PMID 28514442, 33961781]; SIDT2 (IntAct/BioGRID) [PMID 28514442, 33961781]; SKP1 (BIND) [PMID 15070733, 15735746].
CHRND interacts with SLC12A4 (IntAct/BioGRID) [PMID 28514442, 33961781]; SLC12A9 (BioGRID) [PMID 33961781]; SLC27A3 (IntAct/BioGRID) [PMID 28514442, 33961781]; SLC47A1 (IntAct/BioGRID) [PMID 28514442, 33961781]; SPPL2B (IntAct/BioGRID) [PMID 28514442, 33961781]; SPPL3 (IntAct/BioGRID) [PMID 28514442, 33961781]; SQLE (IntAct/BioGRID) [PMID 28514442, 33961781]; SREBF2 (IntAct/BioGRID) [PMID 28514442, 33961781]; ST7 (IntAct/BioGRID) [PMID 28514442, 33961781]; ST7L (IntAct/BioGRID) [PMID 28514442, 33961781]; SYVN1 (BioGRID) [PMID 33961781]; TMBIM6 (IntAct/BioGRID) [PMID 28514442]; TMEM18 (BioGRID) [PMID 33961781]; TMEM39A (IntAct/BioGRID) [PMID 28514442, 33961781]; TMPPE (IntAct/BioGRID) [PMID 28514442]; TMTC3 (IntAct/BioGRID) [PMID 28514442, 33961781]; TPST2 (IntAct/BioGRID) [PMID 28514442, 33961781]; TUSC3 (IntAct/BioGRID) [PMID 28514442, 33961781]; TYW1 (IntAct/BioGRID) [PMID 28514442]; WEE1 (BIND) [PMID 15070733]; WLS (IntAct/BioGRID) [PMID 28514442, 33961781]; YIF1A (BioGRID) [PMID 33961781].